Organism: Mus musculus
Source: miEAA, miRWalk GO mature

microRNAs (11):
mmu-miR-122-5p, mmu-miR-124-3p, mmu-miR-133a-3p, mmu-miR-146a-5p, mmu-miR-15a-5p, mmu-miR-181a-5p, mmu-miR-1a-3p, mmu-miR-219a-5p, mmu-miR-223-3p, mmu-miR-26a-5p, mmu-miR-9-5p

microRNA set: GO0048821 erythrocyte development
